# chemical compound accumulation: increased (ADP)

Organism: Saccharomyces cerevisiae S288C
Source: Saccharomyces Genome Database phenotype annotations

Genes whose perturbation gives this phenotype (1):
- SMN1 (Smn1p): null, classical genetics, very small increase in the levels of ADP relative to wt cells PMID:35123996

Parent terms: is a chemical compound accumulation: increased
